PRKCH
Homo sapiens, Harmonizome dataset PhosphoSitePlus Substrates of Kinases

protein kinase C, eta. Protein kinase C (PKC) is a family of serine- and threonine-specific protein kinases that can be activated by calcium and the second messenger diacylglycerol. PKC family members phosphorylate a wide variety of protein targets and are known to be involved in diverse cellular signaling pathways. PKC family members also serve as major receptors for phorbol esters, a class of tumor promoters. Each member of the PKC family has a specific expression profile and is believed to play a distinct role in cells. The protein encoded by this gene is one of the PKC family members. It is a calcium-independent and phospholipids-dependent protein kinase. It is predominantly expressed in epithelial tissues and has been shown to reside specifically in the cell nucleus. This protein kinase can regulate keratinocyte differentiation by activating the MAP kinase MAPK13 (p38delta)-activated protein kinase cascade that targets CCAAT/enhancer-binding protein alpha (CEBPA). It is also found to mediate the transcription activation of the transglutaminase 1 (TGM1) gene. [provided by RefSeq, Jul 2008] (NCBI Entrez Gene Database, 5583)

Link: http://www.ncbi.nlm.nih.gov/gene/5583
Set type: kinase
Association: substrate-kinase associations from low-throughput or high-throughput phosphoproteomics data
Measurement: association by data aggregation

Genes (9):
- AICDA (activation induced cytidine deaminase)
- PRKCH (protein kinase C eta)
- ITGB2 (integrin subunit beta 2)
- PRKD2 (protein kinase D2)
- PRKD1 (protein kinase D1)
- PTPN11 (protein tyrosine phosphatase non-receptor type 11)
- GSTP1 (glutathione S-transferase pi 1)
- GSK3A (glycogen synthase kinase 3 alpha)
- GSK3B (glycogen synthase kinase 3 beta)
